microRNA set: transcription factor binding
Species: Mus musculus
Database: miEAA, miRPathDB GO Molecular function mature

microRNAs (6):
mmu-miR-135a-5p mmu-miR-135b-5p mmu-miR-2861 mmu-miR-369-5p mmu-miR-5104 mmu-miR-590-5p
